# MED12L

Organism: Homo sapiens
Source: miEAA, NPInter mature

microRNAs (61):
- hsa-miR-155-3p
- hsa-miR-513a-3p
- hsa-miR-4307
- hsa-miR-629-3p
- hsa-miR-4276
- hsa-miR-520g-3p
- hsa-miR-454-3p
- hsa-miR-519a-3p
- hsa-miR-20a-3p
- hsa-miR-301b-3p
- hsa-miR-3666
- hsa-miR-152-3p
- hsa-miR-7-2-3p
- hsa-miR-520h
- hsa-miR-19b-1-5p
- hsa-miR-548b-3p
- hsa-miR-3182
- hsa-miR-148a-3p
- hsa-miR-586
- hsa-miR-29a-3p
- hsa-miR-33b-3p
- hsa-miR-495-3p
- hsa-miR-7-1-3p
- hsa-miR-143-3p
- hsa-miR-301a-3p
- hsa-miR-623
- hsa-miR-424-3p
- hsa-miR-5590-3p
- hsa-miR-4295
- hsa-miR-4268
- hsa-miR-452-3p
- hsa-miR-3133
- hsa-miR-148b-3p
- hsa-miR-519b-3p
- hsa-miR-3065-3p
- hsa-miR-208a-3p
- hsa-miR-1290
- hsa-miR-129-2-3p
- hsa-miR-130a-3p
- hsa-miR-548t-5p
- hsa-miR-589-3p
- hsa-miR-1302
- hsa-miR-340-3p
- hsa-miR-598-3p
- hsa-miR-1825
- hsa-miR-524-3p
- hsa-miR-30e-3p
- hsa-miR-519c-3p
- hsa-miR-130b-3p
- hsa-miR-33a-3p
- hsa-miR-3126-3p
- hsa-miR-129-1-3p
- hsa-miR-4279
- hsa-miR-520d-3p
- hsa-miR-208b-3p
- hsa-miR-30a-3p
- hsa-miR-4298
- hsa-miR-19a-3p
- hsa-miR-561-3p
- hsa-miR-142-3p
- hsa-miR-30d-3p
